SMN-Sm protein complex
Xenopus tropicalis, Gene Ontology annotations

A protein complex formed by the association of several methylated Sm proteins with the SMN complex; the latter contains the survival motor neuron (SMN) protein and at least eight additional integral components, including the Gemin2-8 and unrip proteins; additional proteins, including galectin-1 and galectin-3, are also found in the SMN-SM complex. The SMN-Sm complex is involved in spliceosomal snRNP assembly in the cytoplasm.

Identifier: GO:0034719
Parent terms: is a Sm-like protein family complex; part of cytoplasm
Child terms with annotated genes: SMN complex (8)
Aspect: cellular component
Evidence codes: IBA biological aspect of ancestor; IEA electronic annotation

Genes annotated directly (3):
- gemin7 (gem nuclear organelle associated protein 7): part of, IEA
- snrpd1 (small nuclear ribonucleoprotein D1 polypeptide): part of, IBA
- snrpg (small nuclear ribonucleoprotein polypeptide G): part of, IBA

Further genes annotated to more specific terms (8):
- ddx20 (DEAD-box helicase 20)
- fmr1 (fragile X messenger ribonucleoprotein 1)
- gemin2 (gem nuclear organelle associated protein 2)
- gemin4 (gem nuclear organelle associated protein 4)
- gemin5 (gem nuclear organelle associated protein 5)
- gemin6 (gem nuclear organelle associated protein 6)
- gemin8 (gem nuclear organelle associated protein 8)
- strap (serine/threonine kinase receptor associated protein)
